Organism: Rattus norvegicus
Source: Rat Genome Database disease ontology annotations
Evidence codes: ISO sequence orthology

Genes annotated directly (1):
- Il1a (interleukin 1 alpha): ISO PMID:7657553

Disease: corneal edema
An excessive amount of fluid in the cornea due to damage of the epithelium or endothelium causing decreased visual acuity.
Identifier: DOID:11030
Synonyms: corneal edemas; corneal oedema
Parent terms: is a corneal disease
